Neointima
Homo sapiens, Rat Genome Database disease ontology annotations

The new and thickened layer of scar tissue that forms on a PROSTHESIS, or as a result of vessel injury especially following ANGIOPLASTY or stent placement.

Identifier: DOID:9002514
Synonyms: Neointima Formation; Neointimas
Parent terms: is a Pathologic Processes; is a Intimal Hyperplasia
Evidence codes: EXP inferred from experiment; IAGP association of genotype and phenotype; IDA direct assay; ISO sequence orthology

Genes annotated directly (57):
- AGT (angiotensinogen): EXP from CTD PMID:19258495
- LGALS3 (galectin 3): ISO PMID:9688561
- FGFR1 (fibroblast growth factor receptor 1): ISO PMID:15072997
- ERBB4 (erb-b2 receptor tyrosine kinase 4): ISO PMID:17438359
- TIMM44 (translocase of inner mitochondrial membrane 44): treatment, ISO PMID:16186389
- ENTPD1 (ectonucleoside triphosphate diphosphohydrolase 1): treatment, IDA PMID:18485080
- GATA2 (GATA binding protein 2): EXP from CTD PMID:28569748
- IRF8 (interferon regulatory factor 8): ameliorates, ISO PMID:24248596
- SENP1 (SUMO specific peptidase 1): EXP from CTD PMID:28569748
- PIN1 (peptidylprolyl cis/trans isomerase, NIMA-interacting 1): ISO PMID:20307651
- AKT1 (AKT serine/threonine kinase 1): ISO PMID:25751394
- ECE1 (endothelin converting enzyme 1): ISO PMID:8575076
- STAT4 (signal transducer and activator of transcription 4): treatment, ISO PMID:16118253
- CYBB (cytochrome b-245 beta chain): treatment, ISO PMID:20485380
- FOXO4 (forkhead box O4): ISO PMID:16054032; ISO PMID:17242183
- PDGFB (platelet derived growth factor subunit B): ISO PMID:8585266
- POLDIP2 (DNA polymerase delta interacting protein 2): ISO PMID:30237457
- MMP2 (matrix metallopeptidase 2): EXP from CTD PMID:17964422 | treatment, ISO PMID:23344254
- DRD4 (dopamine receptor D4): treatment, ISO PMID:24888351
- STIM1 (stromal interaction molecule 1): ameliorates, ISO PMID:19107116
- MAP3K5 (mitogen-activated protein kinase kinase kinase 5): treatment, ISO PMID:14638553
- NQO2 (N-ribosyldihydronicotinamide:quinone dehydrogenase 2): ISO PMID:22508052
- F3 (coagulation factor III, tissue factor): treatment, ISO PMID:22140576
- SPON2 (spondin 2): ISO PMID:25751394
- YY1 (YY1 transcription factor): treatment, ISO PMID:21030713
- AXL (AXL receptor tyrosine kinase): ISO PMID:9758639
- KLF5 (KLF transcription factor 5): EXP from CTD PMID:16224062; ISO PMID:10417400
- ATP2A2 (ATPase sarcoplasmic/endoplasmic reticulum Ca2+ transporting 2): treatment, IDA PMID:23535897
- TFPI (tissue factor pathway inhibitor): IDA PMID:10521388 | treatment, ISO PMID:22140576
- GAS6 (growth arrest specific 6): ISO PMID:9758639
- FGF2 (fibroblast growth factor 2): ISO PMID:8808969
- SELP (selectin P): treatment, ISO PMID:12377736
- PARP1 (poly(ADP-ribose) polymerase 1): ISO PMID:15044192
- MMP9 (matrix metallopeptidase 9): EXP from CTD PMID:17964422 | treatment, ISO PMID:23344254
- PKN1 (protein kinase N1): ameliorates, ISO PMID:22893700
- S1PR1 (sphingosine-1-phosphate receptor 1): EXP from CTD PMID:29609002
- CLU (clusterin): ISO PMID:19696405; ISO PMID:20032585
- HMOX1 (heme oxygenase 1): treatment, ISO PMID:21804207
- PDGFRA (platelet derived growth factor receptor alpha): treatment, ISO PMID:9323080
- ANXA2 (annexin A2): EXP from CTD PMID:21204247
- MIR125A (microRNA 125a): treatment, ISO PMID:30156956
- IGF1 (insulin like growth factor 1): IAGP PMID:12791939
- BECN1 (beclin 1): ISO PMID:25238224
- CARMN (cardiac mesoderm enhancer-associated non-coding RNA): ameliorates, ISO PMID:34694145 | exacerbates, ISO PMID:34694145
- NRG1 (neuregulin 1): ISO PMID:17438359
- ATP7A (ATPase copper transporting alpha): EXP from CTD PMID:20671235
- PDGFRB (platelet derived growth factor receptor beta): treatment, ISO PMID:9323080
- PAK1 (p21 (RAC1) activated kinase 1): ISO PMID:19359598; ISO PMID:22922962
- AGER (advanced glycosylation end-product specific receptor): treatment, IDA PMID:24132651
- SERPINE1 (serpin family E member 1): IDA PMID:19574558 | treatment, ISO PMID:18091579
- MYB (MYB proto-oncogene, transcription factor): treatment, ISO PMID:10438864
- PTPRC (protein tyrosine phosphatase receptor type C): treatment, ISO PMID:12377736
- SSH1 (slingshot protein phosphatase 1): ISO PMID:21868701
- EPC1 (enhancer of polycomb 1): treatment, ISO PMID:22398275
- PTK2B (protein tyrosine kinase 2 beta): ISO PMID:22922962
- FLT1 (fms related receptor tyrosine kinase 1): ISO PMID:9400373 | treatment, ISO PMID:22814749
- IQGAP1 (IQ motif containing GTPase activating protein 1): ISO PMID:23657573
